Gene list: APBB1
Species: Homo sapiens
Database: Enrichr library BioPlex 2017
Set type: proteins that physically interact with the named protein or belong to its complex
Resource: http://bioplex.hms.harvard.edu/

Genes (15):
- APBB2 (amyloid beta precursor protein binding family B member 2)
- APLP1 (amyloid beta precursor like protein 1)
- APLP2 (amyloid beta precursor like protein 2)
- APP (amyloid beta precursor protein)
- DCAKD (dephospho-CoA kinase domain containing)
- HERC2 (HECT and RLD domain containing E3 ubiquitin protein ligase 2)
- LMO2 (LIM domain only 2)
- NEURL4 (neuralized E3 ubiquitin protein ligase 4)
- QTRT1 (queuine tRNA-ribosyltransferase catalytic subunit 1)
- SETX (senataxin)
- SLAMF7 (SLAM family member 7)
- SYDE1 (synapse defective Rho GTPase activating protein 1)
- SYP (synaptophysin)
- TAMM41 (TAM41 mitochondrial translocator assembly and maintenance homolog)
- THBS3 (thrombospondin 3)
